Organism: Homo sapiens
Source: Enrichr library Virus-Host PPI P-HIPSTer 2020
Set type: human proteins that interact, or are predicted to interact, with a virus or viral protein
Resource: http://phipster.org/

Genes (23):
- APP (amyloid beta precursor protein)
- BAG3 (BAG cochaperone 3)
- BRCA1 (BRCA1 DNA repair associated)
- EP300 (EP300 lysine acetyltransferase)
- ESR1 (estrogen receptor 1)
- FBXO6 (F-box protein 6)
- GRB2 (growth factor receptor bound protein 2)
- HSPA4 (heat shock protein family A (Hsp70) member 4)
- RAD23B (RAD23 nucleotide excision repair protein B)
- SFN (stratifin)
- SRC (SRC proto-oncogene, non-receptor tyrosine kinase)
- STAT1 (signal transducer and activator of transcription 1)
- STAT3 (signal transducer and activator of transcription 3)
- TERF1 (telomeric repeat binding factor 1)
- TERF2 (telomeric repeat binding factor 2)
- TSG101 (tumor susceptibility 101)
- UBC (ubiquitin C)
- YWHAB (tyrosine 3-monooxygenase/tryptophan 5-monooxygenase activation protein beta)
- YWHAE (tyrosine 3-monooxygenase/tryptophan 5-monooxygenase activation protein epsilon)
- YWHAG (tyrosine 3-monooxygenase/tryptophan 5-monooxygenase activation protein gamma)
- YWHAH (tyrosine 3-monooxygenase/tryptophan 5-monooxygenase activation protein eta)
- YWHAQ (tyrosine 3-monooxygenase/tryptophan 5-monooxygenase activation protein theta)
- YWHAZ (tyrosine 3-monooxygenase/tryptophan 5-monooxygenase activation protein zeta)

Gene list: Human betaherpesvirus 6 LJ1 (gene: LJ1)
